Organism: Xenopus laevis
Source: Gene Ontology annotations
Aspect: biological process
Evidence codes: IEA electronic annotation; ISS sequence or structural similarity

Genes annotated directly (3):
- htr1b.L (5-hydroxytryptamine (serotonin) receptor 1B, G protein-coupled L homeolog): acts upstream of or within, IEA
- lgr4.S (leucine-rich repeat containing G protein-coupled receptor 4 S homeolog): acts upstream of or within, ISS
- htr1b.S (5-hydroxytryptamine (serotonin) receptor 1B, G protein-coupled S homeolog): acts upstream of or within, IEA

GO term: bone remodeling
The continuous turnover of bone matrix and mineral that involves first, an increase in resorption (osteoclastic activity) and later, reactive bone formation (osteoblastic activity). The process of bone remodeling takes place in the adult skeleton at discrete foci. The process ensures the mechanical integrity of the skeleton throughout life and plays an important role in calcium homeostasis. An imbalance in the regulation of bone resorption and bone formation results in many of the metabolic bone diseases, such as osteoporosis.
Identifier: GO:0046849
Synonyms: bone remodelling
Parent terms: is a tissue remodeling
